Organism: Homo sapiens
Source: Harmonizome dataset CCLE Cell Line Gene CNV Profiles
Set type: cell line
Association: gene-cell line associations by copy number variation of gene across cell lines
Measurement: copy number variation by microarray

High copy number (628):
MYOZ3, CTH, OR2D3, DLEU2, TBC1D20, C6, NME7, AKR1C4, OR5P2, RPS9, MIR4435-2HG, SPATA31C1, DIRC3, TAS2R42, TYW3, CBLIF, OR4D11, OR4D9, OR5A1, OR5A2, OR5AN1, OR4D10, MPEG1, DTX4, FAM111B,
FAM111A, OR4D6, MS4A2, OOSP2, MS4A3, TCN1, MRPL16, OR10V1, OR10V2P, STX3, UQCC3, CSKMT, C11ORF48, UBXN1, SNORA57, LRRN4CL, MS4A10, BSCL2, MS4A8, MS4A15, GNG3, GANAB, INTS5, CIMAP2, TSHR,
MS4A14, MS4A7, LINC00301, MS4A5, MS4A12, MS4A13, MS4A1, SCGB1D1, SCGB2A1, INCENP, MS4A6A, MS4A6E, PATJ, CYB561A3, TKFC, TMEM138, TMEM216, DDB1, CPSF7, SLC15A3, CD5, TMEM109, VPS37C, CD6, PRPF19,
TMEM132A, ZP1, PTGDR2, CCDC86, MS4A4A, PLD5, MIR3162, OSBP, PATL1, OR6Q1, B3GAT3, ROM1, EEF1G, TUT1, MTA2, EML3, HNRNPUL2, HNRNPUL2-BSCL2, SLC22A6, SNORD22, SNORD30, SNORD25, SNORD27, SNORD26, SNORD31,
SNORD29, SNORD28, SLC3A2, SNHG1, CHRM1, SCGB1D2, GLYATL1, OR5M10, PGA3, OR9Q2, OR10W1, OR1S2, OR1S1, OR10Q1, OR5B17, STX5, NXF1, WDR74, POLR2G, TAF6L, TMEM179B, TMEM223, SV2C, DNAJC15, TRIM6,
TRIM6-TRIM34, CNTF, GLYAT, ZFP91, ZFP91-CNTF, GLYATL2, TTC9C, MIR4488, SYT7, LRRC10B, SAXO4, SDHAF2, WNK1, TJP1, ACYP2, SLC22A8, SLC22A24, SCGB1D4, UQCRB, OR5B12, OR5B21, OR5B3, OR5B2, LPXN, VWCE,
OR5M11, PGA4, OR9I1, OR9Q1, CRYZ, TRRAP, CBLC, BCAM, BTBD18, SELENOH, STYK1, OR5M1, BEST1, FTH1, RAB3IL1, APLNR, P2RX3, AHNAK, PRG2, CNOT12, SSRP1, RPLP0P2, UBE2L6, SLC43A1, TIMM10,
SMTNL1, RTN4RL2, GPR39, BMPR2, SCGB1A1, TRG-AS1, STARD13, PGA5, SNORD111, SNORD111B, COG4, OR5M8, PCDHA10, SCGB2A2, FADS3, FCGBP, BCL3, PTPRT, MED19, TMX2, ZDHHC5, CLP1, SERPING1, LOC93432, YPEL4,
MIR130A, OR9G1, OR5AP2, OR9G9, OR5AR1, PRG3, ANKS1B, LRRC55, SLC43A3, OR52N1, PYGB, OR9G4, SLC22A10, SLC22A25, FGF12, OR5M3, OR5M9, OR5AK2, OR8J1, OR8K1, DAGLA, MYRF-AS1, MYRF, CTNND1, MIR1908,
FADS2, MIR611, TMEM258, FEN1, FADS1, CDC73, OR8H1, OR5T1, OR8K3, WASHC5, SLC6A10P, SI, SLC22A9, SF3B3, OR8U3, OR8U1, DCDC2, OR5AK4P, MIR1237, RPS6KA4, CCDC88B, PRDX5, TRMT112, TMX2-CTNND1, NANP,
PCDHA8, PCDHA9, PCDHA7, PCDHA2, PCDHA3, PCDHA1, PCDHA5, PCDHA6, PCDHA4, ABHD12, CFAP418-AS1, FAM182B, BRAF, TP53TG3D, PLAAT5, SPTBN1, OR5T3, GPR137, KCNK4, ESRRA, CATSPERZ, FERMT3, TRPT1, LGALS12, PLAAT4,
PLAAT2, OR52N5, PLAAT3, OR4C46, ZNF337, ZFTA, SPINDOC, FLRT1, RASGRP2, ZBTB3, OR4A15, OR4C15, FHIT, ASRGL1, OR4C16, SNORA3A, RPL27A, SNORA3B, TRIM66, ASCL3, AKIP1, NINL, C11orf16, TMEM9B, NRIP3,
PLCB3, BAD, PPP1R14B, FKBP2, SLC22A11, SLC22A12, NUDT22, VEGFB, DNAJC4, STIP1, SMIM20, ATP11A, OR4A5, KLRK1, KLRC4-KLRK1, LOC441601, RTN3, SNORA23, LOC646813, IPO7, CCDC158, OR4C13, DISC1, ADM, TRIM48,
OR4A16, TRIM51HP, STK33, DENND2B, MIR5691, SCUBE2, KRT8P41, CCKAR, RBPJ, SEL1L3, MARK2, RCOR2, TSNAX-DISC1, RGPD4-DT, NRXN2, LYVE1, MTRNR2L8, MIR4485, RNF141, LIMCH1, ATL3, DENND5A, LOC644656, ZNF143, AMPD3,
OR8U8, OR5L2, SHROOM3, OR5D13, OR5D18, OR5D14, OR5L1, THSD4, SF1, PYGM, LOC100134317, MACROD1, OR6A2, ARFIP2, OR2D2, TIMM10B, OR10A4, OR2AG1, OR10A2, TAF10, RRP8, DNHD1, ILK, OR2AG2, DCHS1,
GVINP1, TPP1, OR10A5, MRPL17, NAA40, OR4C12, EXD3, HPX, SLC34A2, LOC642423, OR52D1, SMPD1, APBB1, IRAG1-AS1, UBQLN3, OR52H1, UBQLNL, WEE1, TMEM41B, CTR9, SNORD97, EIF4G2, OR52B6, MIR924HG, LINC00674,
IRAG1, MAP4K2, MEN1, CSNK2A3, OR56B4, OR5T2, ZBED5, ZBED5-AS1, TRIM3, OR51B6, OR51B2, OR51M1, OR51B4, OR51Q1, COX8A, HBE1, HBD, HBBP1, HBB, OR51V1, OR5J2, CNGA4, OR52B2, OR52W1, C11orf42,
FHIP1B, OR51I1, LINC00665, OR5D16, OR56A1, CDC42BPG, CAVIN3, OR51I2, LOC440028, GINS1, FOLH1, RIC3, HBG2, LMO1, OR52L1, TRIM51, CHIAP2, OR51B5, OR56A4, TUB, NLRP10, EIF3F, OR10A6, OR10A3, SBF2-AS1,
SOX6, OR5AS1, OR8H3, MIR4299, SWAP70, TRIM64C, MIR194-2, MIR192, OR52E6, OR52N2, OR5P3, HBG1, OR8J3, OR8K5, OR56A3, OR56A5, CETN1, CALCB, OR5E1P, DPP10, MTERF3, TEC, PTH, LOC283299, CHIA,
OR8I2, OR8H2, OVCH2, CYB5R2, OR5I1, OR10AG1, COPB1, OLFML1, ARL2, GPHA2, PPP2R5B, CALHM1, EHD1, TRIM49B, OTUB1, TRIM51G, RPL31P11, CALCA, OR56B1, CYP2R1, INSC, ZFP14, TRIM34, OR52N4, GALNT18,
OR5W2, PSMA1, KLRC3, TRIM5, TRIM22, LOC390705, PPFIBP2, OR5F1, ZNF140, AGMO, OR7E5P, ARL2-SNX15, SAC3D1, SNX15, BATF2, MAJIN, ATG2A, PTPN5, PDE3B, ZNF214, RBMXL2, NLRP14, APBA1, BMAL1, BTBD10,
NAALADL1, RRAS2, TMEM86A, FAR1, SBF2, LOC440040, ZNF215, FAU, ZNHIT2, MRPL49, TM7SF2, VPS51, CDCA5, ZFPL1, CATSPERH, TRIM49, MACROD2, PTCH1, SPTY2D1, MISFA, UEVLD, LDHAL6A, TSG101, IGSF22, SYVN1,
SPON1, TPH1, DKK3, ZNF84, LDHC, KCNC1, MYOD1, HPS5, MRGPRX3, SAA3P, SAA1, EML6, SAAL1, MRGPRX4, SAA2-SAA4, SAA4, SAA2, LOC494141, SERGEF, CCKBR, PARVA, FUT9, USP47, MICAL2, BIRC6,
TYW1, KCNJ11, ABCC8, PDZD2, GTF2H1, NCR3LG1, SPDYC, CAPN1, FGFR1, B4GALT5, OR7E14P, LINC00958, USH1C, LDHA, OCM2, NUCB2, PIK3C2A, RPS13, RASSF10, TEAD1, SFMBT1, SLC22A20P, RELA, MIR4489, C11orf58,
GOLPH3, OR52E8, MIR4690, SIPA1, PLEKHA7, HTRA4, TM2D2, BCAS1, PCNX3, CDC42EP2, SLC25A45, TIGD3, ADAM32, DPF2, LOC283194, PLEKHA2, CFL1, MUS81, EFEMP2, CCDC85B, CTSW, FIBP, FOSL1, RNASEH2C, KAT5,
ADAM9, SART1, OR52E4

Low copy number (123):
- SLC45A1 (solute carrier family 45 member 1)
- VAMP3 (vesicle associated membrane protein 3)
- TRPC4 (transient receptor potential cation channel subfamily C member 4)
- PER3 (period circadian regulator 3)
- UTS2 (urotensin 2)
- TNFRSF9 (TNF receptor superfamily member 9)
- PARK7 (Parkinsonism associated deglycase)
- ERRFI1 (ERBB receptor feedback inhibitor 1)
- GPATCH2 (G-patch domain containing 2)
- RERE (arginine-glutamic acid dipeptide repeats)
- CEBPD (CCAAT enhancer binding protein delta)
- MCM4 (minichromosome maintenance complex component 4)
- UBE2V2 (ubiquitin conjugating enzyme E2 V2)
- LOC100287846 (uncharacterized LOC100287846)
- PRAMEF2 (PRAME family member 2)
- RSU1 (Ras suppressor protein 1)
- DGCR2 (DiGeorge syndrome critical region gene 2)
- PAX7 (paired box 7)
- DACH2 (dachshund family transcription factor 2)
- SLF1 (SMC5/6 complex localization factor 1)
- MTG1 (mitochondrial ribosome associated GTPase 1)
- GBA1 (glucosylceramidase beta 1)
- GBA1LP (glucosylceramidase beta 1 like, pseudogene)
- KIF11 (kinesin family member 11)
- CAMTA1 (calmodulin binding transcription activator 1)
- SRP19 (signal recognition particle 19)
- FRMPD2B (FERM and PDZ domain containing 2B (pseudogene))
- PRKDC (protein kinase, DNA-activated, catalytic subunit)
- SPIDR (scaffold protein involved in DNA repair)
- ARID1B (AT-rich interaction domain 1B)
- REEP5 (receptor accessory protein 5)
- ME3 (malic enzyme 3)
- LINC00314 (long independently transcribed non-coding RNA 314)
- GDF6 (growth differentiation factor 6)
- MSRA (methionine sulfoxide reductase A)
- PRAMEF1 (PRAME family member 1)
- FAM90A10 (family with sequence similarity 90 member A10)
- FAM90A7 (family with sequence similarity 90 member A7)
- LCTL (lactase like)
- SPAG11A (sperm associated antigen 11A)
- SMAD6 (SMAD family member 6)
- DEFB4A (defensin beta 4A)
- SYT9 (synaptotagmin 9)
- DEFB4B (defensin beta 4B)
- SORCS3 (sortilin related VPS10 domain containing receptor 3)
- KAT6A (lysine acetyltransferase 6A)
- GSTT2B (glutathione S-transferase theta 2B)
- ZNF705B (zinc finger protein 705B)
- PRAMEF11 (PRAME family member 11)
- AP3M2 (adaptor related protein complex 3 subunit mu 2)
- MBP (myelin basic protein)
- GINS4 (GINS complex subunit 4)
- MIR486-1 (microRNA 486-1)
- NKX6-3 (NK6 homeobox 3)
- PLAT (plasminogen activator, tissue type)
- IKBKB (inhibitor of nuclear factor kappa B kinase subunit beta)
- GOLGA7 (golgin A7)
- ATXN1 (ataxin 1)
- SFRP1 (secreted frizzled related protein 1)
- HNRNPCL1 (heterogeneous nuclear ribonucleoprotein C like 1)
- LOC649330
- NOMO1 (NODAL modulator 1)
- NPIPA1 (nuclear pore complex interacting protein family member A1)
- GRAP (GRB2 related adaptor protein)
- GPAT4 (glycerol-3-phosphate acyltransferase 4)
- PDXDC1 (pyridoxal dependent decarboxylase domain containing 1)
- CELF2 (CUGBP Elav-like family member 2)
- COL15A1 (collagen type XV alpha 1 chain)
- ALDH1A2 (aldehyde dehydrogenase 1 family member A2)
- RNF103-CHMP3 (RNF103-CHMP3 readthrough)
- RMND5A (required for meiotic nuclear division 5 homolog A)
- ARL17A (ARF like GTPase 17A)
- NSFP1 (N-ethylmaleimide-sensitive factor pseudogene 1)
- BTNL8 (butyrophilin like 8)
- BTNL3 (butyrophilin like 3)
- CAP1 (cyclase associated actin cytoskeleton regulatory protein 1)
- RLF (RLF zinc finger)
- TMCO2 (transmembrane and coiled-coil domains 2)
- SAXO1 (stabilizer of axonemal microtubules 1)
- WDR7 (WD repeat domain 7)
- COL9A2 (collagen type IX alpha 2 chain)
- ZMPSTE24 (zinc metallopeptidase STE24)
- PPT1 (palmitoyl-protein thioesterase 1)
- MFSD2A (MFSD2 lysolipid transporter A, lysophospholipid)
- NDUFS5 (NADH:ubiquinone oxidoreductase subunit S5)
- LINC00273 (long independently transcribed non-coding RNA 273)
- CITED4 (Cbp/p300 interacting transactivator with ED-rich tail 4)
- DEFB134 (defensin beta 134)
- ZNF684 (zinc finger protein 684)
- ZFP69B (ZFP69 zinc finger protein B)
- SCMH1 (Scm polycomb group protein homolog 1)
- SLFNL1-AS1 (SLFNL1 antisense RNA 1)
- CTPS1 (CTP synthase 1)
- SLFNL1 (schlafen like 1)
- TRIT1 (tRNA isopentenyltransferase 1)
- MYCL (MYCL proto-oncogene, bHLH transcription factor)
- HEYL (hes related family bHLH transcription factor with YRPW motif like)
- SNORA55 (small nucleolar RNA, H/ACA box 55)
- BMP8A (bone morphogenetic protein 8a)
- MACF1 (microtubule actin crosslinking factor 1)
- ANK1 (ankyrin 1)
- SMAP2 (small ArfGAP2)
- KCNQ4 (potassium voltage-gated channel subfamily Q member 4)
- NFYC-AS1 (NFYC antisense RNA 1)
- MIR30E (microRNA 30e)
- MIR30C1 (microRNA 30c-1)
- PPIE (peptidylprolyl isomerase E)
- PABPC4 (poly(A) binding protein cytoplasmic 4)
- CDCA8 (cell division cycle associated 8)
- AIRIM (AFG2 interacting ribosome maturation factor)
- EPHA10 (EPH receptor A10)
- GNL2 (G protein nucleolar 2)
- DNALI1 (dynein axonemal light intermediate chain 1)
- RSPO1 (R-spondin 1)
- RHBDL2 (rhomboid like 2)
- C1orf122 (chromosome 1 open reading frame 122)
- YRDC (yrdC N6-threonylcarbamoyltransferase domain containing)
- MANEAL (mannosidase endo-alpha like)
- MTF1 (metal regulatory transcription factor 1)
- TCIM (transcriptional and immune response regulator)
- MEAF6 (MYST/Esa1 associated factor 6)
- SNIP1 (Smad nuclear interacting protein 1)
- MIR5581 (microRNA 5581)

Gene list: JHH5
cell line derived from liver (Cancer Cell Line Encyclopedia)
